microRNA set: MYCN
Species: Homo sapiens
Database: miEAA, miRTarBase mature

microRNAs (43):
- hsa-miR-767-5p
- hsa-miR-93-3p
- hsa-miR-34b-3p
- hsa-miR-374c-3p
- hsa-miR-4491
- hsa-miR-4503
- hsa-miR-449b-5p
- hsa-miR-4642
- hsa-miR-375-3p
- hsa-miR-582-5p
- hsa-miR-6792-5p
- hsa-miR-6071
- hsa-miR-3688-5p
- hsa-miR-6504-3p
- hsa-miR-6509-5p
- hsa-let-7e-5p
- hsa-miR-3135b
- hsa-miR-144-3p
- hsa-miR-4686
- hsa-miR-29b-3p
- hsa-miR-19b-3p
- hsa-miR-371a-5p
- hsa-miR-3692-5p
- hsa-miR-103a-3p
- hsa-miR-891a-3p
- hsa-miR-4657
- hsa-miR-124-3p
- hsa-miR-101-3p
- hsa-miR-1252-5p
- hsa-miR-331-5p
- hsa-miR-299-3p
- hsa-miR-202-3p
- hsa-miR-556-3p
- hsa-miR-34a-5p
- hsa-miR-126-5p
- hsa-miR-34c-5p
- hsa-miR-29c-3p
- hsa-miR-449a
- hsa-miR-34b-5p
- hsa-miR-1287-5p
- hsa-miR-4795-3p
- hsa-miR-19a-3p
- hsa-miR-29a-3p
